Set: Leukodystrophy
Species: Homo sapiens
Database: Harmonizome dataset ClinVar Gene-Phenotype Associations 2025
Description: A cerebral degeneration characterized by dysfunction of the white matter of the brain. (Human Disease Ontology, DOID_10579)
Link: https://www.ncbi.nlm.nih.gov/medgen/6070
Set type: phenotype
Association: gene-phenotype associations by crowd-sourced curation
Measurement: genetic association by literature curation

Genes (18):
RNF220 PYCR2 TUBB4A UFM1 TMEM106B DEGS1 POLR3A ERCC2 RARS1 AIMP2 SLC35B2 EPRS1 ARSA EIF2B5 TMEM63A HEXA POLR1A ALMS1
